NURR1 (part 2 of 3)
Homo sapiens, Harmonizome dataset MotifMap Predicted Transcription Factor Targets

nuclear receptor subfamily 4, group A, member 2. This gene encodes a member of the steroid-thyroid hormone-retinoid receptor superfamily. The encoded protein may act as a transcription factor. Mutations in this gene have been associated with disorders related to dopaminergic dysfunction, including Parkinson disease, schizophernia, and manic depression. Misregulation of this gene may be associated with rheumatoid arthritis. Alternatively spliced transcript variants have been described, but their biological validity has not been determined. [provided by RefSeq, Jul 2008] (NCBI Entrez Gene Database, 4929)

Set type: transcription factor
Association: target gene-transcription factor associations predicted using known transcription factor binding site motifs
Measurement: association by computational motif search

Genes, continued:
HEPH, HERC1, HERC2, HERC5, HERPUD1, HERPUD2, HES3, HEXA, HEXB, HEXD, HEXIM2, HEY1, HEY2, HEYL, HFM1, HGD, HGF, HGFAC, HGS, HHIP-AS1, HHIPL2, HHLA1, HIC2, HID1, HIF1A,
HIF1AN, HIF3A, HIGD1B, HIGD1C, HIGD2A, HILPDA, HIP1R, HIPK1, HIRIP3, HIVEP1, HIVEP2, HIVEP3, HJV, HK1, HKDC1, HLA-DMA, HLA-DQA1, HLA-DQA2, HLA-DQB1, HLA-DRB1, HLCS, HLF, HLTF-AS1, HM13, HM13-AS1,
HMBOX1, HMG20A, HMGA1, HMGA2, HMGB2, HMGB3, HMGCLL1, HMGCR, HMGCS2, HMGN3, HMGN4, HMGXB3, HMGXB4, HMMR, HMX1, HMX2, HMX3, HNF1B, HNF4G, HNRNPA0, HNRNPA3, HNRNPH2, HNRNPH3, HNRNPL, HNRNPUL1,
HNRNPUL2, HNRNPUL2-BSCL2, HOGA1, HOMER1, HOMER2, HOMER3, HOMEZ, HOOK2, HORMAD2, HOXA-AS3, HOXA1, HOXA11-AS, HOXA13, HOXA3, HOXA4, HOXA5, HOXB-AS3, HOXB1, HOXB3, HOXB5, HOXB6, HOXB9, HOXC10, HOXC12, HOXC4,
HOXC5, HOXC6, HOXC8, HOXC9, HOXD10, HOXD11, HOXD12, HOXD13, HOXD3, HP1BP3, HPCAL1, HPCAL4, HPN, HPS1, HPS6, HPSE, HPX, HPYR1, HR, HRCT1, HRH1, HRH2, HRH4, HRK, HS1BP3,
HS3ST1, HS6ST2, HS6ST3, HSD11B2, HSD17B10, HSD17B12, HSD17B3, HSD17B8, HSD3B1, HSD3B7, HSF1, HSF2BP, HSP90AB1, HSP90B2P, HSPA14, HSPA4L, HSPBAP1, HSPG2, HTN3, HTR1E, HTR2C, HTR3A, HTR3C, HTR3D, HTR3E,
HTR5A, HYAL6P, HYCC2, HYDIN, HYLS1, HYOU1, HYPK, IAH1, IARS1, IBTK, ICA1L, ICAM5, ICOSLG, ID3, IDH1-AS1, IDH2, IDH3A, IDH3B, IDH3G, IDO2, IDS, IER3, IER3IP1, IFFO1, IFFO2,
IFI16, IFI27L1, IFI30, IFI6, IFNGR1, IFNLR1, IFRD1, IFRD2, IFT122, IFT20, IFT25, IFT27, IFT38, IFT74, IFT81, IFT88, IGDCC3, IGDCC4, IGF1R, IGF2, IGF2BP3, IGFBP2, IGFBP5, IGFBP7, IGFN1,
IGHMBP2, IGIP, IGLL1, IGSF1, IGSF11-AS1, IGSF23, IGSF3, IGSF6, IGSF9, IKBKE, IKBKG, IKZF1, IKZF3, IKZF4, IL10, IL10RA, IL10RB, IL11RA, IL12B, IL12RB1, IL13, IL13RA1, IL15, IL16, IL17F,
IL17RA, IL17RB, IL18, IL18BP, IL18R1, IL18RAP, IL1A, IL1RAPL2, IL1RN, IL20RB, IL22, IL23A, IL26, IL3, IL31, IL33, IL36A, IL36G, IL37, IL38, IL40, IL9, IL9R, ILDR2, ILF3,
ILK, ILKAP, ILRUN, IMMP1L, IMMT, IMPA2, IMPACT, IMPDH1, IMPDH2, IMPG1, INAVA, INCENP, INF2, ING2, ING4, INIP, INKA1, INMT, INMT-MINDY4, INO80, INPP4B, INPP5A, INPP5B, INPP5F, INS-IGF2,
INSIG1, INSIG2, INSM2, INSRR, INSYN2A, INTS1, INTS10, INTS11, INTS14, INTS2, INTS3, INTS4, INTS6L, INTS8, INTU, INVS, IP6K1, IP6K2, IP6K3, IPCEF1, IPMK, IPO11, IPO13, IPO4, IPO5,
IQCF6, IQCJ, IQCJ-SCHIP1, IQGAP1, IQGAP2, IQSEC2, IQSEC3, IQUB, IRAK1BP1, IRAK3, IREB2, IRF1, IRF2, IRF2BPL, IRF3, IRF4, IRF5, IRF7, ISG15, ISG20, ISL1, ISL2, ISLR2, ISM1-AS1, ISY1,
ITCH, ITGA1, ITGA2, ITGA2B, ITGA3, ITGA4, ITGA6, ITGAD, ITGAL, ITGAX, ITGB3, ITGB3BP, ITGB4, ITGB6, ITGB7, ITIH1, ITIH2, ITIH3, ITIH4, ITIH6, ITK, ITM2B, ITM2C, ITPA, ITPK1,
ITPKA, ITPKB, ITPR1, ITPR2, ITPR3, ITPRID1, ITPRIP, ITSN1, ITSN2, IVD, IVNS1ABP, IZUMO1, IZUMO1R, IZUMO3, JAK3, JAKMIP1, JAKMIP3, JAM2, JAM3, JAML, JARID2, JAZF1-AS1, JCHAIN, JDP2, JMJD1C,
JMJD6, JMJD7, JPH3, JPH4, JRKL, JTB, KALRN, KANK1, KANK2, KANSL3, KARS1, KASH5, KAT2B, KAT5, KAT6A, KAT6B, KAT8, KATNA1, KATNB1, KATNBL1, KATNIP, KAZALD1, KAZN, KBTBD11, KBTBD12,
KBTBD3, KBTBD4, KBTBD8, KCNAB1, KCNAB1-AS1, KCNAB1-AS2, KCNB2, KCNC1, KCNC2, KCNC3, KCNC4, KCND3, KCNE2, KCNE5, KCNF1, KCNH2, KCNH3, KCNH5, KCNH6, KCNH8, KCNIP1, KCNIP2, KCNIP3, KCNIP4, KCNJ1,
KCNJ11, KCNJ15, KCNJ2, KCNJ2-AS1, KCNJ5, KCNJ6, KCNK12, KCNK16, KCNK17, KCNK3, KCNK4, KCNK5, KCNK7, KCNMB2, KCNMB3, KCNN1, KCNN2, KCNN3, KCNN4, KCNQ1, KCNQ1DN, KCNQ2, KCNQ3, KCNQ4, KCNQ5,
KCNT1, KCNT2, KCTD1, KCTD13, KCTD19, KCTD2, KCTD20, KCTD21, KCTD3, KCTD5, KCTD6, KCTD8, KDM2B, KDM3A, KDM3B, KDM4A, KDM4C, KDM5B, KDM6B, KDM8, KDR, KEL, KERA, KHDC1, KHDC3L,
KHDRBS1, KHDRBS3, KIAA0040, KIAA0319L, KIAA0408, KIAA0753, KIAA1217, KIAA1549L, KIAA1656, KIAA1671, KIAA1755, KIAA2013, KIDINS220, KIF12, KIF13A, KIF13B, KIF16B, KIF17, KIF18A, KIF19, KIF1B, KIF20B, KIF21B, KIF22, KIF24,
KIF26B, KIF27, KIF2A, KIF2B, KIF3B, KIF5A, KIF5C, KIF9, KIF9-AS1, KIFAP3, KIFBP, KIFC3, KIRREL3, KIRREL3-AS2, KISS1R, KITLG, KLC1, KLC2, KLF3, KLF4, KLF6, KLF7, KLF8, KLHDC4, KLHDC7B,
KLHDC8B, KLHDC9, KLHL18, KLHL2, KLHL21, KLHL24, KLHL25, KLHL26, KLHL27, KLHL29, KLHL3, KLHL30, KLHL34, KLHL35, KLHL36, KLHL40, KLHL42, KLHL6, KLHL7, KLK15, KLK9, KMT2A, KMT2B, KMT2E, KMT5C,
KNDC1, KPNA1, KPNA6, KPNB1, KPTN, KRABD3, KRABD4, KREMEN1, KREMEN2, KRR1, KRT1, KRT10-AS1, KRT12, KRT17, KRT18, KRT19P2, KRT2, KRT20, KRT23, KRT26, KRT3, KRT31, KRT32, KRT33B, KRT34,
KRT4, KRT5, KRT6B, KRT6C, KRT72, KRT73, KRT76, KRT79, KRT8, KRT81, KRT82, KRT83, KRT84, KRT86, KRTAP10-1, KRTAP10-3, KRTAP10-5, KRTAP10-6, KRTAP10-9, KRTAP12-4, KRTAP13-3, KRTAP16-1, KRTAP19-1, KRTAP19-6, KRTAP2-1,
KRTAP20-3, KRTAP20-4, KRTAP26-1, KRTAP29-1, KRTAP4-5, KRTAP5-6, KRTAP5-AS1, KRTAP6-1, KRTAP6-2, KRTAP8-1, KRTCAP2, KSR1, KTN1, KXD1, KY, KYAT1, KYAT3, L1CAM, L2HGDH, L3HYPDH, L3MBTL1, LACC1, LAD1, LALBA, LAMA1,
LAMA2, LAMB3, LAMB4, LAMC2, LAMC3, LAMP2, LAMTOR2, LAMTOR4, LANCL1, LANCL3, LAPTM4A, LARGE-AS1, LARGE1, LARGE2, LARP6, LAS1L, LASP1, LAT, LATS1, LAYN, LBP, LBX1, LBX2, LCE1C, LCE1E,
LCE3A, LCE3D, LCE3E, LCE4A, LCE6A, LCK, LCLAT1, LCN1, LCN2, LCN6, LCN8, LCN9, LCNL1, LCOR, LCP2, LCT, LDAH, LDB3, LDHA, LDLR, LDLRAD3, LDLRAD4, LDLRAP1, LEF1, LEFTY1,
LEKR1, LELP1, LEMD2, LENG1, LENG8, LEO1, LEP, LEPR, LEPROT, LETMD1, LGALS12, LGALS2, LGI1, LGI3, LGR5, LGR6, LHB, LHCGR, LHFPL1, LHFPL3-AS1, LHPP, LHX2, LHX9, LIAS, LIF,
LIG1, LILRA2, LIMCH1, LIMD1-AS1, LIMK2, LIMS1, LIMS2, LINC00051, LINC00092, LINC00111, LINC00158, LINC00160, LINC00161, LINC00222, LINC00261, LINC00297, LINC00299, LINC00307, LINC00308, LINC00310, LINC00314, LINC00324, LINC00330, LINC00331, LINC00332,
LINC00353, LINC00379, LINC00398, LINC00423, LINC00424, LINC00446, LINC00457, LINC00462, LINC00467, LINC00469, LINC00479, LINC00482, LINC00485, LINC00486, LINC00494, LINC00502, LINC00507, LINC00518, LINC00544, LINC00570, LINC00578, LINC00583, LINC00598, LINC00601, LINC00607,
LINC00608, LINC00609, LINC00619, LINC00628, LINC00629, LINC00640, LINC00642, LINC00649, LINC00658, LINC00670, LINC00673, LINC00693, LINC00698, LINC00701, LINC00707, LINC00841, LINC00856, LINC00857, LINC00870, LINC00871, LINC00880, LINC00886, LINC00896, LINC00898, LINC00900,
LINC00904, LINC00917, LINC00921, LINC00922, LINC00923, LINC00934, LINC00942, LINC00951, LINC01550, LINC01551, LINC01590, LINC01599, LINC01600, LINC01618, LINC01620, LINC01630, LINC02089, LINC02716, LINC02872, LINC02873, LINC02906, LINC02907, LINC02908, LINC02912, LINC02915,
LINC03041, LINC03042, LINC03122, LIPC, LIPE-AS1, LIPF, LIPH, LIPK, LIPN, LITAF, LLGL2, LLPH, LMAN2L, LMBR1L, LMF1, LMNA, LMNB1, LMO1, LMO2, LMO4, LMO7, LMOD2, LMTK2, LMTK3, LMX1A,
LNX1, LNX1-AS1, LNX1-AS2, LOC100128176, LOC100128361, LOC100128531, LOC100128993, LOC100129046, LOC100129083, LOC100129148, LOC100129520, LOC100129617, LOC100129620, LOC100130075, LOC100130357, LOC100130705, LOC100130744, LOC100130899, LOC100130987, LOC100130992, LOC100131347, LOC100131496, LOC100131691, LOC100132078, LOC100144595,
LOC100240734, LOC100271832, LOC100288778, LOC100289361, LOC100289495, LOC100294145, LOC100294362, LOC100499194, LOC100505474, LOC100505666, LOC100505718, LOC100505782, LOC100505978, LOC100506124, LOC100506136, LOC100506178, LOC100506393, LOC100506469, LOC100506499, LOC100506895, LOC100507053, LOC100507194, LOC100507217, LOC100507334, LOC100507346,
LOC100507351, LOC100507384, LOC100631378, LOC100652768, LOC100652824, LOC100996669, LOC101059948, LOC145783, LOC148696, LOC149950, LOC151121, LOC151760, LOC154761, LOC155060, LOC157273, LOC158435, LOC200726, LOC221122, LOC253044, LOC283070, LOC283299, LOC283856, LOC284009, LOC284788, LOC284865,
LOC284933, LOC285484, LOC285626, LOC285768, LOC285847, LOC286359, LOC339862, LOC339874, LOC339975, LOC340017, LOC340113, LOC341056, LOC388282, LOC388813, LOC399715, LOC400654, LOC400655, LOC400794, LOC400927, LOC401296, LOC401320, LOC401557, LOC440040, LOC440173, LOC440600,
LOC440700, LOC440934, LOC441204, LOC494127, LOC494150, LOC554174, LOC574538, LOC606724, LOC613038, LOC642366, LOC642846, LOC643441, LOC643733, LOC644215, LOC644838, LOC645434, LOC645752, LOC646626, LOC646743, LOC646862, LOC727896, LOC728084, LOC728637, LOC728730, LOC728743,
LOC728819, LOC728989, LOC729950, LOC730101, LOC81691, LOC90784, LOC90834, LOC91450, LONRF3, LORICRIN, LOXL2, LOXL3, LOXL4, LPAR3, LPAR4, LPAR6, LPCAT2, LPCAT4, LPIN1, LPIN3, LPO, LPP-AS2, LRAT, LRATD1, LRCH3,
LRFN2, LRGUK, LRIG2, LRMDA, LRP1, LRP11, LRP3, LRP4, LRP8, LRRC14, LRRC23, LRRC37A2, LRRC37A3, LRRC3B, LRRC40, LRRC41, LRRC42, LRRC43, LRRC49, LRRC4C, LRRC58, LRRC61, LRRC63, LRRC71, LRRC8B,
LRRC8C, LRRC8D, LRRC8E, LRRC9, LRRD1, LRRFIP2, LRRK1, LRRK2, LRRN1, LRRN3, LRRTM1, LRRTM2, LRSAM1, LRTM1, LRTM2, LSG1, LSM1, LSM12, LSM14B, LSM2, LSM3, LSM4, LSMEM1, LSP1, LST1,
LTA4H, LTAP1, LTB, LTB4R, LTB4R2, LTBP1, LTBP3, LTBP4, LTBR, LTF, LTO1, LTV1, LUC7L, LURAP1, LURAP1L, LVRN, LXN, LY6D, LY6G5B, LY6G5C, LY6G6D, LY6G6E, LY6H, LY75, LY9,
LYG2, LYLDT1, LYPD2, LYPD4, LYPD6B, LYPLAL1, LYRM2, LYRM4, LYVE1, LYZL1, LYZL4, LZTR1, LZTS1, LZTS2, M6PR, MAB21L3, MAB21L4, MACC1, MACF1, MACIR, MACROD2, MACROD2-AS1, MACROH2A1, MAD2L1BP, MAD2L2,
MADD, MAEA, MAFK, MAG, MAGEA10, MAGEB16, MAGEB2, MAGEB4, MAGEB5, MAGEB6, MAGED1, MAGED2, MAGED4, MAGEE2, MAGEL2, MAGI1, MAGI1-AS1, MAGI2, MAGI3, MAGOHB, MAJIN, MAK16, MAL, MAL2, MALT1,
MAMLD1, MAN1A1, MAN2A2, MAN2C1, MANEAL, MAP10, MAP1B, MAP1LC3B2, MAP2, MAP2K1, MAP2K3, MAP2K5, MAP2K6, MAP2K7, MAP3K1, MAP3K10, MAP3K13, MAP3K14, MAP3K14-AS1, MAP3K19, MAP3K2, MAP3K21, MAP3K4, MAP3K5, MAP3K7CL,
MAP3K8, MAP4, MAP4K1, MAP4K2, MAP4K3, MAP4K4, MAP6, MAP7, MAP7D1, MAP7D2, MAP9, MAPDA, MAPK10, MAPK11, MAPK12, MAPK15, MAPK6, MAPK7, MAPK8IP1, MAPK8IP2, MAPK9, MAPKAP1, MAPKAPK2, MAPKAPK3, MAPKBP1,
MAPRE2, MAPRE3, MAPT, MARCHF10, MARCHF11, MARCHF3, MARCHF8, MARCKS, MARCO, MARK2, MARK3, MARK4, MARVELD1, MASP1, MAST2, MAST4, MASTL, MAT2A, MATCAP1, MATN1-AS1, MATN2, MATN3, MATN4, MATR3, MAU2,
MAX, MB21D2, MBD4, MBD5, MBNL1, MBNL1-AS1, MBNL2, MBOAT1, MBOAT2, MBTPS1, MC3R, MCAT, MCC, MCCC1, MCCC2, MCF2L, MCF2L2, MCFD2, MCOLN3, MCRS1, MCTP2, MCU, MCUB, MCUR1, MDC1,
MDGA1, MDH1, MDH1B, MDH2, MDK, MDM4, MECOM, MECP2, MED1, MED12, MED13, MED14, MED15, MED18, MED23, MED24, MED26, MED27, MED29, MED30, MED9, MEDAG, MEG3, MEG9, MEGF10,
MEGF8, MEI1, MEIS1, MEIS3, MELTF, MELTF-AS1, MEMO1, MEOX2, MERTK, MESD, MESP1, MESP2, MEST, MET, METAP1D, METRNL, METTL22, METTL23, METTL26, METTL27, METTL2A, METTL4, METTL8, MEX3B, MFAP2,
MFGE8, MFRP, MFSD12, MFSD2A, MFSD6, MGAT1, MGAT3, MGAT4B, MGAT4C, MGAT5, MGC15885, MGC20647, MGC39545, MGLL, MGMT, MGRN1, MGST1, MIA2, MIA3, MIB2, MICAL2, MICAL3, MICU1, MICU2, MICU3,
MID1, MID1IP1, MIEN1, MIER3, MIF, MIGA2, MILR1, MINAR1, MINAR2, MINDY1, MINDY2, MINK1, MINPP1, MIOX, MIR1-1, MIR100HG, MIR101-2, MIR106B, MIR107, MIR10B, MIR1182, MIR1185-1, MIR1193, MIR1200, MIR1204,
MIR1205, MIR1207, MIR1229, MIR1231, MIR124-3, MIR1244-2, MIR1246, MIR1252, MIR1256, MIR1258, MIR125B1, MIR1260B, MIR1262, MIR1264, MIR1265, MIR1266, MIR1272, MIR1276, MIR128-1, MIR128-2, MIR1284, MIR1286, MIR1289-2, MIR129-2, MIR1301,
MIR133A1, MIR133A2, MIR133B, MIR135A2, MIR137HG, MIR138-1, MIR138-2, MIR139, MIR142, MIR1471, MIR148A, MIR148B, MIR152, MIR153-2, MIR155HG, MIR17HG, MIR181A1HG, MIR181A2, MIR181C, MIR183, MIR184, MIR185, MIR186, MIR1908, MIR190A,
MIR190B, MIR193B, MIR196A1, MIR196B, MIR1976, MIR200A, MIR200B, MIR200C, MIR2052, MIR205HG, MIR206, MIR208A, MIR208B, MIR21, MIR210, MIR211, MIR2113, MIR2114, MIR2116, MIR212, MIR216A, MIR218-1, MIR222, MIR2278, MIR2355,
MIR2392, MIR23AHG, MIR23B, MIR2467, MIR298, MIR300, MIR302F, MIR30A, MIR30C2, MIR30D, MIR30E, MIR31, MIR3115, MIR3117, MIR3119-1, MIR3119-2, MIR3120, MIR3122, MIR3124, MIR3125, MIR3126, MIR3129, MIR3141, MIR3142, MIR3153,
MIR3162, MIR3165, MIR3167, MIR3170, MIR3183, MIR3184, MIR3185, MIR3186, MIR3191, MIR3196, MIR3197, MIR320C1, MIR323B, MIR324, MIR328, MIR330, MIR345, MIR346, MIR34A, MIR34B, MIR3591, MIR3605, MIR3606, MIR3618, MIR3619,
MIR3649, MIR3650, MIR3653, MIR3661, MIR3663, MIR3671, MIR3677, MIR3679, MIR3692, MIR374C, MIR378C, MIR378D2, MIR379, MIR384, MIR3909, MIR3914-1, MIR3918, MIR3921, MIR3924, MIR3925, MIR3935, MIR3944, MIR3976, MIR410, MIR411,
MIR425, MIR4251, MIR4256, MIR4257, MIR4266, MIR4268, MIR4270, MIR4272, MIR4278, MIR4280, MIR4281, MIR4284, MIR4285, MIR4289, MIR4294, MIR4296, MIR4297, MIR4302, MIR4303, MIR4304, MIR4306, MIR4309, MIR4315-1, MIR4318, MIR4319,
MIR4320, MIR4321, MIR4323, MIR4324, MIR4326, MIR4329, MIR4417, MIR4420, MIR4429, MIR4435-1, MIR4442, MIR4443, MIR4444-1, MIR4446, MIR4451, MIR4453HG, MIR4466, MIR4467, MIR4471, MIR4473, MIR4475, MIR4476, MIR4478, MIR4489, MIR4492,
MIR4503, MIR4505, MIR4513, MIR4517, MIR4519, MIR452, MIR4524B, MIR4530, MIR4533, MIR4540, MIR455, MIR4636, MIR4641, MIR4645, MIR4648, MIR4650-2, MIR4652, MIR4655, MIR4658, MIR4663, MIR4664, MIR4667, MIR4669, MIR4671, MIR4672,
MIR4675, MIR4677, MIR4680, MIR4684, MIR4685, MIR4687, MIR4688, MIR4690, MIR4692, MIR4696, MIR4708, MIR4711, MIR4713, MIR4721, MIR4726, MIR4729, MIR4733, MIR4736, MIR4740, MIR4743, MIR4747, MIR4749, MIR4755, MIR4757, MIR4759,
MIR4764, MIR4774, MIR4778, MIR4780, MIR4783, MIR4785, MIR4792, MIR4796, MIR4797, MIR488, MIR490, MIR494, MIR497, MIR5002, MIR5004, MIR5006, MIR5008, MIR501, MIR5010, MIR503HG, MIR504, MIR505, MIR5094, MIR5095, MIR5100,
MIR5186, MIR5192, MIR543, MIR548AV, MIR548B, MIR548H3, MIR548M, MIR548N, MIR548Q, MIR548T, MIR551B, MIR557, MIR5581, MIR5584, MIR5587, MIR567, MIR5680, MIR5681A, MIR5688, MIR569, MIR5691, MIR5692C2, MIR5695, MIR5698, MIR5702,
MIR572, MIR575, MIR578, MIR581, MIR598, MIR600HG, MIR603, MIR604, MIR608, MIR620, MIR623, MIR628, MIR634, MIR635, MIR637, MIR638, MIR641, MIR646HG, MIR653, MIR656, MIR658, MIR661, MIR670, MIR675, MIR711,
MIR718, MIR759, MIR764, MIR770, MIR802, MIR877, MIR885, MIR888, MIR892A, MIR892B, MIR9-1, MIR9-1HG, MIR9-2HG, MIR9-3HG, MIR920, MIR921, MIR924HG, MIR933, MIR934, MIR936, MIR944, MIR98, MIRLET7A2, MIRLET7BHG, MIRLET7F2,
MIRLET7I, MIS12, MIS18A, MIS18BP1, MITD1, MITF, MIX23, MIXL1, MKLN1, MKNK1, MKRN1, MLEC, MLF1, MLH1, MLH3, MLIP, MLLT10, MLLT11, MLLT3, MLN, MLPH, MLST8, MLXIP, MLYCD, MMAA,
MMACHC, MME, MMP19, MMP26, MMP27, MMP28, MMP3, MMP9, MMRN2, MMS19, MNDA, MNS1, MOB2, MOB4, MOBP, MOCOS, MOCS2, MOG, MOK, MON2, MORC3, MORF4L2-AS1, MORN1, MORN3, MORN4,
MORN5, MOSPD1, MOSPD2, MOXD1, MPC1, MPC1L, MPDU1, MPI, MPIG6B, MPLKIP, MPND, MPO, MPP2, MPP3, MPP7, MPPED1, MPRIP, MRAP, MRAP2, MRAS, MRC2, MREG, MRGPRF, MRGPRG, MRI1,
MRM1, MROH2B, MROH7, MRPL10, MRPL22, MRPL23-AS1, MRPL24, MRPL27, MRPL30, MRPL38, MRPL39, MRPL40, MRPL43, MRPL44, MRPL48, MRPL49, MRPL50, MRPL58, MRPS16, MRPS18A, MRPS27, MRPS5, MRPS6, MRTFB, MRTO4,
MS4A2, MS4A5, MSANTD2, MSANTD3, MSANTD3-TMEFF1, MSC, MSGN1, MSH2, MSL1, MSL3, MSLN, MSMB, MSN, MSRA, MSRB2, MSRB3, MST1R, MSX1, MSX2, MT-TA, MT1F, MT1X, MTA1, MTA2, MTA3,
MTARC1, MTCH1, MTCL2, MTCL3, MTF1, MTF2, MTFR1, MTFR2, MTG1, MTHFD2L, MTHFR, MTHFSD, MTIF2, MTIF3, MTMR1, MTMR10, MTMR11, MTMR14, MTOR, MTPAP, MTR, MTREX, MTRF1, MTRR, MTSS2,
MTTP, MUC13, MUC15, MUC19, MUC3A, MUC3B, MUC4, MUC5AC, MUC5B, MUC6, MUCL1, MUCL3, MUL1, MUS81, MVB12A, MVP, MXD3, MXD4, MXI1, MXRA7, MYB, MYBL1, MYBPC1, MYBPC3, MYCBP2,
MYCBPAP, MYD88, MYEOV, MYF6, MYH10, MYH11, MYH13, MYH2, MYH3, MYH4, MYH6, MYH8, MYH9, MYL1, MYL11, MYL3, MYL4, MYL7, MYL9, MYLIP, MYLK, MYLK2, MYLK3, MYMK, MYNN,
MYO10, MYO15A, MYO16, MYO18B, MYO19, MYO1B, MYO1C, MYO1D, MYO1F, MYO1G, MYO3A, MYO3B, MYO5B, MYO5C, MYO7A, MYO7B, MYO9A, MYO9B, MYOCD, MYOD1, MYOF, MYOG, MYOM2, MYOM3, MYOT,
MYOZ1, MYOZ2, MYPN, MYRF, MYRF-AS1, MYSM1, MYT1L, MYZAP, MZF1, N4BP1, N4BP2, N4BP2L1, N4BP2L2, NAA10, NAA16, NAA20, NAA80, NAALAD2, NAALADL1, NABP2, NACA4P, NACAD, NACC1, NACC2, NADSYN1,
NAGK, NAGLU, NAGS, NAIF1, NALF1, NALF2, NAMA, NAMPT, NANOG, NANOGP1, NANP, NANS, NAP1L4, NAP1L5, NAPA-AS1, NAPEPLD, NASP, NAT1, NAT9, NAV2, NAV3, NAXD, NBEA, NBEAL1, NBEAL2,
NBL1, NBR1, NCALD, NCAM1, NCAM2, NCAN, NCAPH, NCDN, NCF1C, NCF2, NCF4, NCK2, NCKAP5, NCKIPSD, NCLN, NCOA1, NCOA4, NCOA6, NCOA7, NCOR2, NCR2, NCR3, NCS1, NDN, NDP,
NDRG2, NDRG4, NDST1, NDST3, NDST4, NDUFA11, NDUFA6, NDUFA7, NDUFA8, NDUFA9, NDUFAF1, NDUFAF2, NDUFAF3, NDUFAF4, NDUFAF6, NDUFB9, NDUFC2, NDUFS2, NDUFS3, NDUFV2, NDUFV3, NEAT1, NEB, NEBL, NECAB1,
NECAP2, NECTIN1, NECTIN3, NEDD4L, NEDD9, NEFM, NEIL2, NEK10, NEK6, NELFA, NELFB, NELL1, NEMF, NENF, NET1, NETO1, NEURL1B, NEURL3, NEURL4, NEUROD2, NEUROD4, NEUROD6, NEXMIF, NEXN, NF1,
NF2, NFAM1, NFASC, NFATC2IP, NFATC3, NFATC4, NFE2L1, NFIA, NFIC, NFIL3, NFKB1, NFKBIL1, NFKBIZ, NFRKB, NFU1, NFYA, NFYB, NGEF, NGF, NGRN, NHEJ1, NHERF1, NHERF2, NHLH2, NHLRC2,
NHLRC4, NHS, NHSL1, NHSL1-AS1, NHSL2, NHSL3, NIBAN1, NIBAN2, NIBAN3, NICN1, NID2, NIF3L1, NIN, NINJ2, NINL, NIPAL3, NIPBL, NIPSNAP1, NISCH, NKAIN3, NKAPL, NKG7, NKTR, NKX2-2, NKX2-3,
NKX2-5, NKX2-8, NKX3-1, NKX6-1, NLGN2, NLGN3, NLK, NLRC3, NLRC5, NLRP1, NLRP3, NMBR, NME2, NME6, NME7, NME8, NME9, NMNAT2, NMNAT3, NMT1, NNMT, NOB1, NOC2L, NOC3L, NOD1,
NOD2, NOL10, NOL11, NOL12, NOL4, NOL7, NOL8, NOMO2, NONO, NOP14-AS1, NOP16, NOP2, NOP53, NOS1AP, NOS2, NOS3, NOSIP, NOSTRIN, NOTCH1, NOTCH2, NOTCH4, NOX3, NOX4, NPAP1, NPAS2,
NPAS3, NPAT, NPB, NPC1, NPC1L1, NPC2, NPEPL1, NPEPPS, NPHP3-ACAD11, NPHP3-AS1, NPHP4, NPPB, NPPC, NPRL2, NPRL3, NPS, NPSR1-AS1, NPTN, NPVF, NPY1R, NPY2R, NPY4R, NR0B1, NR0B2, NR1D1,
NR1H2, NR1H3, NR1I2, NR2F1, NR2F1-AS1, NR2F2, NR2F2-AS1, NR2F6, NR3C1, NR4A1, NR4A2, NR6A1, NRADDP, NRAP, NRAS, NRAV, NRBP1, NRDC, NRDE2, NRG1, NRG2, NRG3, NRGN, NRIP1, NRK,
NRL, NRM, NRN1, NRN1L, NRON, NRP1, NRP2, NRSN2, NRXN3, NSD1, NSDHL, NSFL1C, NSG1, NSG2, NSMCE1, NSMCE2, NSUN4, NSUN5, NSUN7, NT5C1A, NT5C1B, NT5C3B, NT5DC2, NT5E, NT5M,
NTF3, NTF4, NTN3, NTN5, NTNG1, NTPCR, NTRK1, NTRK2, NTRK3, NUAK1, NUAK2, NUB1, NUDT14, NUDT16L1, NUDT16L2P, NUDT2, NUDT21, NUDT22, NUDT4, NUDT8, NUMA1, NUP133, NUP155, NUP188, NUP210,
NUP214, NUP35, NUP37, NUP50, NUP62CL, NUP85, NUP93, NUP98, NUS1, NUTF2, NXF2, NXF5, NXN, NXPE3, NXPH4, NXT1, NYAP1, NYAP2, NYNRIN, OARD1, OBI1-AS1, OBP2A, OBSCN, OBSL1, OCA2,
OCM, OCRL, ODAD1, ODAD2, ODAD3, ODC1, ODF1, ODF2, ODF2L, OFCC1, OGDH, OGDHL, OGFR-AS1, OIP5-AS1, OLA1, OLAH, OLFM1, OLFM4, OLFML1, OLFML2A, OMA1, OMP, ONECUT2, OOEP, OPHN1,
OPLAH, OPN1LW, OPN4, OPN5, OPRL1, OPRM1, OPTC, OPTN, OR10D3, OR10G2, OR10G7, OR10J1, OR10J3, OR10J5, OR10K1, OR10S1, OR10V2P, OR11L1, OR13F1, OR13H1, OR13J1, OR1A2, OR1D2, OR1J2, OR1L3,
OR1N2, OR2A5, OR2A9P, OR2B2, OR2C3, OR2F1, OR2F2, OR2H2, OR2K2, OR2W5, OR2Y1, OR3A4P, OR4B1, OR4C15, OR4C46, OR4D5, OR4F17, OR4K14, OR4X1, OR4X2, OR51A7, OR51E1, OR51E2, OR51L1, OR52B4,
OR52E4, OR52Z1, OR56A1, OR5A2, OR5AN1, OR5C1, OR5D16, OR5D18, OR5H2, OR5K3, OR5M11, OR5P3, OR5T3, OR5W2, OR6B1, OR6C4, OR6C65, OR6C74, OR6M1, OR6N1, OR8B8, OR8D4, OR8S1, OR8U3, OR9I1,
OR9K2, OR9Q1, ORAI1, ORAI2, ORC1, ORC5, ORC6, ORM1, ORM2, ORMDL1, ORMDL3, OSBP, OSBP2, OSBPL10-AS1, OSBPL1A, OSBPL2, OSBPL3, OSBPL5, OSBPL6, OSBPL9, OSCP1, OSER1-DT, OSGIN1, OSM, OSTC,
OSTM1, OTC, OTOF, OTOG, OTOGL, OTOS, OTP, OTUB1, OTUD5, OTUD6A, OTUD7A, OTUD7B, OVCH1, OVCH2, OVGP1, OVOL1, OXCT1, OXCT2, OXLD1, OXNAD1, OXR1, OXSM, OXT, OXTR, P2RX1,
P2RX3, P2RX5, P2RX6P, P2RY6, P3H4, P4HA3, P4HB, P4HTM, PABIR1, PABPC1L, PABPC1L2B, PABPC4, PABPC4L, PABPC5, PABPN1L, PACRGL, PACSIN1, PACSIN2, PACSIN3, PADI2, PADI3, PADI6, PAFAH1B1, PAG1, PAH,
PAIP1, PAK1IP1, PAK5, PAK6-AS1, PALD1, PALLD, PALM2AKAP2, PANK2, PANK4, PANX1, PANX3, PAOX, PAPLN, PAPOLG, PAPSS2, PAQR3, PAQR4, PAQR5, PAQR8, PARD3, PARD6B, PARL, PARM1, PARN, PARP1,
PARP10, PARP14, PARP3, PARP6, PARVG, PATE3, PATJ, PATL1, PATZ1, PAWR, PAX1, PAX2, PAX3, PAX5, PAX6, PAX6-AS1, PAX8, PAXBP1, PAXBP1-AS1, PAXIP1, PBK, PBOV1, PBRM1, PBX4, PBXIP1,
PC, PCAT1, PCBD1, PCBP2, PCCB, PCDH1, PCDH15, PCDH9, PCDH9-AS2, PCDHB3, PCDHB6, PCDHGA1, PCDHGA8, PCDHGB2, PCDHGB4, PCED1B, PCF11, PCGEM1, PCGF1, PCGF3, PCGF5, PCID2, PCIF1, PCM1, PCNA-AS1,
PCNP, PCNT, PCNX1, PCNX2, PCNX3, PCNX4, PCOLCE, PCP4, PCSK1N, PCSK4, PCSK7, PCSK9, PCTP, PCYOX1L, PDCD10, PDCD1LG2, PDE1B, PDE2A, PDE3A, PDE3B, PDE4A, PDE4B, PDE4C, PDE4D, PDE4DIP,
PDE6A, PDE6B, PDE6C, PDE6D, PDF, PDGFA, PDGFRA, PDGFRB, PDHA1, PDIA2, PDIA4, PDIA5, PDIK1L, PDK4, PDLIM1, PDLIM2, PDLIM3, PDLIM5, PDPK1, PDPR, PDRG1, PDS5B, PDSS1, PDXK, PDXP,
PDZD2, PDZD7, PDZK1, PDZK1IP1, PDZRN3, PDZRN4, PEAK1, PEAR1, PECR, PEF1, PEG10, PELO, PEPD, PER1, PER2, PES1, PEX11G, PEX14, PEX5, PEX6, PEX7, PFDN1, PFDN4, PFKFB2, PFKFB3,
PFKL, PFKM, PFN2, PGAM1P5, PGAM2, PGAP1, PGAP2, PGAP3, PGAP4, PGAP6, PGBP, PGC, PGCKA1, PGD, PGF, PGGT1B, PGLYRP2, PGLYRP3, PGM1, PGM2L1, PGPEP1L, PGRMC1, PGRMC2, PGS1, PHACTR1,
PHACTR2, PHACTR3, PHB1, PHB2, PHC1, PHC2, PHC3, PHEX-AS1, PHF1, PHF12, PHF19, PHF2, PHF20L1, PHF24, PHF5A, PHF7, PHGDH, PHGR1, PHKA2, PHKA2-AS1, PHKB, PHLDB1, PHLDB2, PHLPP2, PHRF1,
PHTF2, PHYHD1, PHYHIP, PI16, PI3, PI4K2A, PI4K2B, PI4KA, PI4KAP2, PI4KB, PIANP, PIAS2, PIAS3, PIAS4, PICALM, PICK1, PIEZO2, PIGH, PIGN, PIGQ, PIGU, PIGV, PIGY, PIH1D1, PIH1D2,
PIK3C2A, PIK3C2B, PIK3C3, PIK3CB, PIK3R1, PIK3R4, PIK3R6, PIM2, PIN1, PINK1, PINLYP, PINX1, PIP4P1, PIP5K1B, PIPOX, PIR, PIR-FIGF, PIRT, PISRT1, PITPNA, PITPNB, PITPNM1, PITX1, PIWIL1, PIWIL4,
PJA1, PKD2L1, PKD2L2, PKDCC, PKDREJ, PKHD1L1, PKIA, PKIB, PKLR, PKM, PKNOX2, PKP1, PKP3, PKP4, PLA2G10, PLA2G12B, PLA2G15, PLA2G2A, PLA2G2C, PLA2G2F, PLA2G4B, PLA2G6, PLA2G7, PLAA, PLAAT4,
PLAC9, PLAGL2, PLAUR, PLB1, PLBD1, PLBD2, PLCB2, PLCB3, PLCB4, PLCD1, PLCD3, PLCH2, PLCL2, PLEKHA3, PLEKHA7, PLEKHB1, PLEKHB2, PLEKHF1, PLEKHF2, PLEKHG1, PLEKHG3, PLEKHG4, PLEKHG7, PLEKHH1, PLEKHH3
